microRNA set: lymphocyte homeostasis (GO:0002260)
Species: Mus musculus
Database: miEAA, GO Annotations indirect mature

microRNAs (62):
mmu-let-7b-5p, mmu-miR-106b-5p, mmu-miR-10a-5p, mmu-miR-1187, mmu-miR-1188-5p, mmu-miR-124-3p, mmu-miR-1264-3p, mmu-miR-15a-5p, mmu-miR-16-5p, mmu-miR-17-5p, mmu-miR-181a-5p, mmu-miR-185-5p, mmu-miR-1904, mmu-miR-190a-5p, mmu-miR-1927, mmu-miR-1941-5p, mmu-miR-195a-5p, mmu-miR-19b-3p, mmu-miR-204-5p, mmu-miR-210-3p, mmu-miR-24-3p, mmu-miR-26a-5p, mmu-miR-297a-5p, mmu-miR-29b-3p, mmu-miR-3071-5p,
mmu-miR-3098-3p, mmu-miR-3105-3p, mmu-miR-324-3p, mmu-miR-329-3p, mmu-miR-338-5p, mmu-miR-340-5p, mmu-miR-344-3p, mmu-miR-344c-3p, mmu-miR-3473a, mmu-miR-34a-5p, mmu-miR-362-3p, mmu-miR-375-3p, mmu-miR-425-5p, mmu-miR-429-3p, mmu-miR-449a-5p, mmu-miR-466a-5p, mmu-miR-466d-5p, mmu-miR-466e-5p, mmu-miR-466f-3p, mmu-miR-466i-3p, mmu-miR-466i-5p, mmu-miR-466k, mmu-miR-466l-5p, mmu-miR-466m-3p, mmu-miR-466o-3p,
mmu-miR-466p-5p, mmu-miR-466q, mmu-miR-497a-5p, mmu-miR-500-3p, mmu-miR-501-3p, mmu-miR-503-5p, mmu-miR-541-5p, mmu-miR-654-3p, mmu-miR-758-3p, mmu-miR-878-5p, mmu-miR-882, mmu-miR-9-5p
